Gene list: Gill
Species: Homo sapiens
Database: Enrichr library Jensen TISSUES
Set type: genes or proteins expressed in a tissue or cell type
Resource: http://tissues.jensenlab.org/

Genes (41):
- CLDN15 (claudin 15)
- AQP3 (aquaporin 3 (Gill blood group))
- HSPA4 (heat shock protein family A (Hsp70) member 4)
- XK (X-linked Kx blood group antigen, Kell and VPS13A binding protein)
- RHBG (Rh family B glycoprotein)
- PRL (prolactin)
- CAT (catalase)
- CYP1A1 (cytochrome P450 family 1 subfamily A member 1)
- CLDN12 (claudin 12)
- TAC1 (tachykinin precursor 1)
- GSR (glutathione-disulfide reductase)
- LYZ (lysozyme)
- TIPRL (TOR signaling pathway regulator)
- PGLYRP1 (peptidoglycan recognition protein 1)
- CLDN3 (claudin 3)
- CFTR (CF transmembrane conductance regulator)
- SLC9A3 (solute carrier family 9 member A3)
- SIX5 (SIX homeobox 5)
- ADSL (adenylosuccinate lyase)
- SLC12A2 (solute carrier family 12 member 2)
- CALCA (calcitonin related polypeptide alpha)
- EYA1 (EYA transcriptional coactivator and phosphatase 1)
- ZNHIT2 (zinc finger HIT-type containing 2)
- PCNP (PEST proteolytic signal containing nuclear protein)
- SLC9A2 (solute carrier family 9 member A2)
- LEAP2 (liver enriched antimicrobial peptide 2)
- SPG7 (SPG7 matrix AAA peptidase subunit, paraplegin)
- ATP11A (ATPase phospholipid transporting 11A)
- STC1 (stanniocalcin 1)
- HAMP (hepcidin antimicrobial peptide)
- LLGL1 (LLGL scribble cell polarity complex component 1)
- 18S
- MGAM (maltase-glucoamylase)
- HSP90AA1 (heat shock protein 90 alpha family class A member 1)
- LBR (lamin B receptor)
- LITAF (lipopolysaccharide induced TNF factor)
- IGF1 (insulin like growth factor 1)
- HPGDS (hematopoietic prostaglandin D synthase)
- HOXB1 (homeobox B1)
- OSTF1 (osteoclast stimulating factor 1)
- CA2 (carbonic anhydrase 2)
